cell number decreased
Caenorhabditis elegans, WormBase phenotype annotations

The number of cells in the organism is reduced compared to control animals.

Identifier: WBPhenotype:0002174
Parent terms: is a cell number variant
Child terms with annotated genes: fewer germ cells (99); rays missing (41); muscle missing (12); no Intestine (29); fewer coelomocytes (8); fewer pharyngeal cells (2); fewer seam cells (35); linker cell absent (3); missing distal tip cells (15); fewer gonadal sheath cells (1); no anchor cell (8); fewer hypodermal cells (1); fewer sex myoblasts (2); fewer neurons (4)

Genes whose perturbation gives this phenotype (3):
- pvl-4: (allele) WBPaper00004408
- pvl-5: (allele) WBPaper00004408
- tcl-2 (T-cell defective protein 2): (allele) WBPaper00005832

Further genes annotated to more specific terms (213):
clec-178 wdr-12 skn-1 C04A2.16 lin-46 gasr-8 F59G1.4 cyd-1 smc-4 ddb-1 puf-8 ztf-31 fzr-1 oac-48 F59G1.10 rpl-11.1 dbd-5 lit-1 phb-1 egl-20 him-1 cacn-1 C48E7.1 K10D2.5 zyg-11
gon-14 mdt-6 hmg-4 snf-10 dcaf-13 phb-2 lin-28 wrm-1 med-2 F59G1.13 src-1 C47E8.11 cyl-1 let-716 meg-1 F57B9.8 C52E4.12 ZK1127.5 map-2 gcy-33 T23G4.128 F55F8.2 F59G1.12 ego-5 lin-53
bub-1 R06B9.7 mig-14 pop-1 lin-42 tmed-10 ekl-1 cdc-42 spk-1 gos-28 lag-2 T10B5.3 riok-1 F26E4.7 mog-7 C47E8.t1 gck-3 rba-1 twk-4 R10E11.13 mes-4 ref-2 gsk-3 pap-1 mab-5
rgr-1 T19A6.4 qid-6 ceh-16 lin-43 egl-27 nst-1 par-4 ceh-22 B0511.19 mex-6 lin-41 gon-15 mex-1 unc-62 mom-1 ceh-48 lin-9 W04D2.4 sygl-1 eya-1 tbc-6 tbx-35 dsh-2 byn-1
mom-5 sym-2 mrg-1 K12H4.3 pst-1 txt-17 drh-3 vrk-1 lsm-1 ego-1 let-513 mab-25 lag-1 R11.t2 tbx-2 gon-4 mom-2 gpx-1 kin-20 mdf-2 mig-15 nath-10 F02E9.3 F13C5.1 lin-32
ego-3 mes-3 cec-7 F45E12.5 pie-1 pgs-1 lin-17 ego-4 C52E4.7 R05D3.12 gon-16 gck-1 dsh-1 sel-9 hsp-110 par-1 lin-12 ykt-6 rnt-1 top-3A glp-1 met-2 pos-1 K09H11.11 sma-4
pab-1 eef-1A.1 cid-1 R13A5.7 csr-1 gld-1 mig-5 R11.t3 egl-18 meg-2 mppe-1 par-5 nob-1 mab-17 cki-1 trd-1 mes-2 bar-1 toe-1 set-22 spig-1 C18D4.t1 mes-1 Y47G6A.9 efl-1
mom-4 unc-37 sys-1 nhr-25 ptp-3 W10C8.17 F55A8.7 aspm-1 ceh-34 grl-17 cpb-3 lin-4 tlp-1 daf-2 crls-1 cye-1 par-2 hbl-1 bcl-7 cbp-1 emb-1 spn-4 med-1 sun-1 hda-1
hda-2 C49A1.11 mff-2 bir-2 E02H1.1 apr-1 T20B12.7 nlp-48 ect-2 pal-1 rbx-1 gtf-2H1 hlh-2
